# GOBP_STEROID_HORMONE_SECRETION

Organism: Homo sapiens
Source: MSigDB 2026.2.Hs, GO biological process

steroid hormone secretion

Members (24):
SPP1, CRY2, ECRG4, AGT, GHRL, AGTR1, GDF9, CRHR1, KCNK9, CYP19A1, DAB2, WNK4, TAC1, KCNQ1, GAL, CRH, RETN, GALR1, C1QTNF1, BMP6, TSPO, NKX3-1, CRY1, INHBA

Exact source: GO:0035929
